Disease: autosomal recessive spinocerebellar ataxia 20
Species: Xenopus laevis
Database: Alliance of Genome Resources disease annotations
Description: An autosomal recessive cerebellar ataxia that is characterized by severely delayed psychomotor development with poor or absent speech, wide-based or absent gait, coarse facies, and cerebellar atrophy and that has material basis in homozygous mutation in the SNX14 gene on chromosome 6q14.
Identifier: DOID:0080066
Synonyms: SCAR20
Parent terms: is a autosomal recessive cerebellar ataxia
Evidence codes: IEA electronic annotation

Associated genes (1):
- snx14.L (sorting nexin 14 L homeolog): implicated via orthology, IEA based on SNX14 (Hsa)
